# ribokinase activity

Organism: Nakaseomyces glabratus CBS 138
Source: Gene Ontology annotations
Aspect: molecular function
Evidence codes: IEA electronic annotation

Catalysis of the reaction: ATP + D-ribose = ADP + D-ribose 5-phosphate.

Genes annotated directly (1):
- CAGL0L08228g: enables, IEA

Identifier: GO:0004747
Parent terms: is a phosphotransferase activity, alcohol group as acceptor; is a carbohydrate kinase activity
